# positive regulation of RNA polymerase II transcription preinitiation complex assembly

Organism: Macaca mulatta
Source: Gene Ontology annotations
Aspect: biological process
Evidence codes: IBA biological aspect of ancestor; IEA electronic annotation

Any process that activates or increases the frequency, rate or extent of RNA polymerase II transcriptional preinitiation complex assembly.

Genes annotated directly (4):
- TP53 (tumor protein p53): involved in, IEA
- PSMC6 (proteasome 26S subunit, ATPase 6): involved in, IBA
- F7ALC4: involved in, IBA
- SUB1 (SUB1 regulator of transcription): involved in, IBA

Identifier: GO:0045899
Synonyms: positive regulation of RNA polymerase II transcriptional pre-initiation complex assembly; positive regulation of RNA polymerase II transcriptional pre-initiation complex biosynthesis; positive regulation of RNA polymerase II transcriptional preinitiation complex assembly; positive regulation of RNA polymerase II transcriptional preinitiation complex formation; up regulation of RNA polymerase II transcriptional preinitiation complex assembly; up-regulation of RNA polymerase II transcriptional preinitiation complex assembly
Parent terms: is a positive regulation of protein-containing complex assembly; is a regulation of RNA polymerase II transcription preinitiation complex assembly; is a positive regulation of transcription initiation by RNA polymerase II
Regulates: positively regulates RNA polymerase II preinitiation complex assembly
